Regulator: Bcl11b (B cell leukemia/lymphoma 11B)
Species: Mus musculus
Database: RegNetwork

Targets (3):
Foxp3, Ep300, Htt
